Parthenium argentatum: curated Gene Ontology annotations
Source: UniProt-GOA
Evidence codes: ISS sequence or structural similarity

allene oxide synthase activity (molecular function, GO:0009978)
- CYP74A2 (Allene oxide synthase CYP74A2): enables, ISS
